Gene list: abnormal enzyme/coenzyme activity
Species: Homo sapiens
Database: Harmonizome dataset HPO Gene-Disease Associations
Description: An altered ability of any enzyme or their cofactors to act as catalysts. This term includes changes due to altered levels of an enzyme. (Human Phenotype Ontology, HP_0012379)
Link: http://compbio.charite.de/hpoweb/showterm?id=HP:0012379
Set type: phenotype
Association: gene-phenotype associations by mapping disease genes to disease phenotypes
Measurement: association by data aggregation

Genes (35):
ABCB11, ABCB4, AKR1D1, ALPL, CAT, COG4, CSF3R, CYP27B1, CYP2R1, CYP7B1, FAM20C, FGF23, FKBP10, HNF1B, LBR, PGAP2, PGAP3, PHEX, PIGA, PIGO, PIGV, PRKCSH, PTH1R, SC5D, SEC63,
SLC2A2, SLC34A1, SLC34A3, SLC39A4, SOST, SQSTM1, TCIRG1, TNFRSF11A, VCP, VDR
